Organism: Gallus gallus
Source: Gene Ontology annotations
Aspect: cellular component
Evidence codes: IBA biological aspect of ancestor; IEA electronic annotation

Genes annotated directly (3):
- LOC421892 (transcription elongation factor B polypeptide 3-like): part of, IEA
- TCEB3 (transcription elongation factor B subunit 3): part of, IEA
- ELOB: part of, IEA; IBA

GO term: elongin complex
A transcription elongation factor complex that suppresses RNA polymerase II pausing, and may act by promoting proper alignment of the 3'-end of nascent transcripts with the polymerase catalytic site. Consists of a transcriptionally active Elongin A subunit (about 100 kDa) and two smaller Elongin B (about 18 kDa) and Elongin C (about 15 kDa) subunits.
Identifier: GO:0070449
Synonyms: elongin (SIII) complex; transcription elongation factor SIII complex; transcription factor B (SIII) complex
Parent terms: is a transcription elongation factor complex
